# EMID1

Organism: Homo sapiens
Source: miEAA, miRTarBase mature

microRNAs (21):
- hsa-miR-125a-5p
- hsa-miR-133a-3p
- hsa-miR-133b
- hsa-miR-149-3p
- hsa-miR-4716-3p
- hsa-miR-4723-5p
- hsa-miR-4728-5p
- hsa-miR-5002-3p
- hsa-miR-542-5p
- hsa-miR-5698
- hsa-miR-6777-5p
- hsa-miR-6785-5p
- hsa-miR-6794-5p
- hsa-miR-6825-5p
- hsa-miR-6870-5p
- hsa-miR-6883-5p
- hsa-miR-6889-5p
- hsa-miR-7-5p
- hsa-miR-7106-5p
- hsa-miR-7111-5p
- hsa-miR-766-5p
